Organism: Homo sapiens
Source: DisGeNET, all sources
Class: Disease or Syndrome

Score 0.3 or more (2):
- KRT1 (keratin 1)
- AQP5 (aquaporin 5)

Score 0.1 to 0.3 (1):
RHBDF2

Score below 0.1, mostly text-mined (5):
- KRT16 (keratin 16)
- EVPL (envoplakin)
- AREG (amphiregulin)
- ADAM17 (ADAM metallopeptidase domain 17)
- CYGB (cytoglobin)

Disease: PALMOPLANTAR KERATODERMA, NONEPIDERMOLYTIC
UMLS: C1833030
